SMIM31 (small integral membrane protein 31)
Homo sapiens, LncTarD

Positively regulated targets (1):
- AGR2 (anterior gradient 2, protein disulphide isomerase family member): Pancreatic cancer, ceRNA(miR-143-5p), cell autophagy(-);apoptosis process(-); PMID 30991076
